Organism: Homo sapiens
Source: Harmonizome dataset DisGeNET Gene-Phenotype Associations
Set type: phenotype
Association: gene-phenotype associations curated from genetic association studies
Measurement: genetic association by data aggregation from genome-wide association and other genetic association studies

Genes (17):
- ACTB (actin beta)
- ACTG1 (actin gamma 1)
- ADGRV1 (adhesion G protein-coupled receptor V1)
- EDN3 (endothelin 3)
- EDNRB (endothelin receptor type B)
- EFTUD2 (elongation factor Tu GTP binding domain containing 2)
- ELP1 (elongator acetyltransferase complex subunit 1)
- GJB2 (gap junction protein beta 2)
- GNAQ (G protein subunit alpha q)
- KIT (KIT proto-oncogene, receptor tyrosine kinase)
- KITLG (KIT ligand)
- MITF (melanocyte inducing transcription factor)
- PAX3 (paired box 3)
- PTCH1 (patched 1)
- PTEN (phosphatase and tensin homolog)
- SNAI2 (snail family transcriptional repressor 2)
- SOX10 (SRY-box transcription factor 10)

Set: Heterochromia Iridis
Heterochromia iridis is a difference in the color of the iris in the two eyes. (Human Phenotype Ontology, HP_0001100)
Link: https://www.disgenet.org/browser/0/1/0/C0423318
